GOBP_NEGATIVE_REGULATION_OF_KERATINOCYTE_PROLIFERATION
Homo sapiens, MSigDB 2026.2.Hs, GO biological process

negative regulation of keratinocyte proliferation

Exact source: GO:0010839

Members (9):
VDR, KLF9, MIR125B1, MED1, PTPRK, EPPK1, CASK, FGFR2, SNAI2
